regulation of muscle organ development
Rattus norvegicus, Gene Ontology annotations

Any process that modulates the frequency, rate or extent of muscle development.

Identifier: GO:0048634
Parent terms: is a regulation of developmental process
Regulates: regulates muscle organ development
Child terms with annotated genes: regulation of striated muscle tissue development (49); negative regulation of muscle organ development (17); positive regulation of muscle organ development (25); regulation of ureter smooth muscle cell differentiation (1)
Aspect: biological process
Evidence codes: IEA electronic annotation; ISO sequence orthology

Genes annotated directly (4):
- LOC100360522 (ribosomal protein P1-like): involved in, IEA
- Neurog1 (neurogenin 1): involved in, IEA; ISO
- Rplp1 (ribosomal protein lateral stalk subunit P1): involved in, IEA
- Tifab (TIFA inhibitor): involved in, ISO

Further genes annotated to more specific terms (51):
Hdac7, Bcl2, Mrtfb, Lmod3, Rps6kb1, Tcf7l2, Sfmbt1, Gja1, Erbb3, Myod1, Usp19, Prkaa1, Rpl3l, Cdon, Mir214, Lef1, Hmgcr, Actn3, Shh, Myog, Myf5, Nras, Twist1, Bmp4, Sirt2,
Creb1, Tsc22d3, Shox2, Fgf8, Lox, Sox15, Adrb2, Jph2, Ybx3, Wnt3a, Myf6, Smad3, Ctnnb1, Igf2, Tgfb1, Fgf3, Bdnf, Mef2c, Dll1, Megf10, Luc7l1, Wnt10b, Mtm1, Acvr1, Cenpf,
Il6
